Set: TG(20:4(5Z,8Z,11Z,14Z)/16:1(9Z)/20:4(5Z,8Z,11Z,14Z))
Species: Homo sapiens
Database: Harmonizome dataset HMDB Metabolites of Enzymes
Link: http://www.hmdb.ca/metabolites/HMDB54100
Set type: metabolite
Association: protein-metabolite associations by manual literature curation
Measurement: association by literature curation

Genes (34):
DGAT1, CETP, MOGAT2, MOGAT3, LIPF, MOGAT1, LIPC, CD36, LIPE, SLC27A1, LIPA, PNLIPRP2, PLB1, PNLIPRP1, APOC3, MGLL, CPT2, MTTP, CEL, APOA4, LPL, P4HB, PNPLA3, CPT1A, PNPLA4,
APOE, CPT1B, CES1, APOA1, LIPG, APOB, APOA5, DGAT2, PNLIP
